# decreased size of the mouth

Organism: Xenopus tropicalis
Source: Xenbase phenotype annotations

An abnormal reduction in the size of the mouth.

Genes whose perturbation gives this phenotype (1):
- ctnnd1 (catenin delta 1): CRISPR PMID:32196547

Identifier: XPO:0103352
Synonyms: abnormally small mouth
